Glyoxalase domain containing
Homo sapiens, HGNC gene groups

VOC members are metalloenzymes highly divergent in sequence and biological functions, but universally share the use of the βαβββ structural motif (also known as the glyoxylase fold) to build a divalent metal-containing active site. VOC enzymes catalyze a range of chemical reactions including isomerization, epimerization, oxidative C-C bond cleavage and nucleophilic substitution References: PMID:30682498, PMID:36048613.

Identifier: HGNC group 2111

Members (6):
GLO1, GLOD4, GLOD5, HPD, HPDL, MCEE
